Organism: Homo sapiens
Source: DSigDB
Evidence: PubChem bioassay activity

Targets (7):
- ABCB1 (ATP binding cassette subfamily B member 1)
- ALDH1A1 (aldehyde dehydrogenase 1 family member A1): Potency 3.5481 uM
- DRD2 (dopamine receptor D2)
- DRD3 (dopamine receptor D3)
- KCNH2 (potassium voltage-gated channel subfamily H member 2): Potency 14.1254 uM
- PRKACB (protein kinase cAMP-activated catalytic subunit beta)
- PRKAR2B (protein kinase cAMP-dependent type II regulatory subunit beta)

Compound: Buspirone hydrochloride
